Organism: Schizosaccharomyces pombe
Source: PomBase single-locus phenotype annotations

Genes whose perturbation gives this phenotype (5):
- spt7 (SAGA complex bromodomain subunit Spt7): spt7delta (deletion, cell growth assay) PMID:21642955
- spt8 (SAGA complex subunit Spt8): spt8delta (deletion, cell growth assay) PMID:21642955
- spt20 (SAGA complex subunit Spt20): spt20delta (deletion, cell growth assay) PMID:21642955
- spt3 (SAGA complex subunit Spt3): spt3delta (deletion, cell growth assay) PMID:21642955
- hfi1 (SAGA complex subunit Hfi1/Ada1): hfi1delta (deletion, cell growth assay) PMID:21642955

Phenotype: sensitive to raffinose
A phenotype observed in the vegetative growth phase of the life cycle in which cells show increased sensitivity to raffinose. Cells stop growing (and may die) at a concentration of raffinose that allows wild type cells to grow.
Identifier: FYPO:0001207
Synonyms: hypersensitive to raffinose; sensitive to raffinose during vegetative growth
Parent terms: is a increased sensitivity to chemical during vegetative growth
